Mystromys albicaudatus: curated Gene Ontology annotations
Source: UniProt-GOA
Evidence codes: ISS sequence or structural similarity

mitochondrial inner membrane (cellular component, GO:0005743)
- MT-CYB (Cytochrome b): located in, ISS
